microRNA: gga-miR-1618-3p
Species: Gallus gallus
Database: miRDB v6.0
Method: targets predicted by MirTarget, scored from 50 to 100; a score above 80 is most likely real

Predicted targets, score 90 to 100 (1):
LOC770870

Transcript models since retired from RefSeq, score 80 or more (2):
XM_015278695, XM_015278696
